Disease: developmental and epileptic encephalopathy 94
Species: Homo sapiens
Database: GenCC gene-disease validity submissions
Identifier: MONDO:0014150

Genes (1):
- CHD2 (chromodomain helicase DNA binding protein 2): strong (autosomal dominant, Labcorp Genetics (formerly Invitae)) PMID:23708187 PMID:24207121; definitive (autosomal dominant, G2P) PMID:23708187 PMID:24207121
